19235837-Table2
Homo sapiens, Harmonizome dataset GeneSigDB Published Gene Signatures

Study: PMID:19235837
Link: http://genesigdb.org/genesigdb/signaturedetail.jsp?signatureId=19235837-Table2
Set type: PubMedID
Association: gene-PubMedID associations by PubMedID of publication reporting gene signature
Measurement: association by data aggregation

Genes (7):
- LFNG (LFNG O-fucosylpeptide 3-beta-N-acetylglucosaminyltransferase)
- NOTCH2 (notch receptor 2)
- HEY2 (hes related family bHLH transcription factor with YRPW motif 2)
- JAG1 (jagged canonical Notch ligand 1)
- SEL1L (SEL1L adaptor subunit of SYVN1 ubiquitin ligase)
- DTX3 (deltex E3 ubiquitin ligase 3)
- HEY1 (hes related family bHLH transcription factor with YRPW motif 1)
